Relations of Homo sapiens PLEKHA4 in curated interaction databases, through Pathway Commons (part 3 of 4)

PLEKHA4 interacts with MYO9B (BioGRID) [PMID 31091453]; NAA10 (BioGRID) [PMID 31091453]; NAA11 (BioGRID) [PMID 31091453]; NAA15 (BioGRID) [PMID 31091453]; NAA16 (BioGRID) [PMID 31091453]; NAA35 (BioGRID) [PMID 31091453]; NACA (BioGRID) [PMID 31091453]; NAE1 (BioGRID) [PMID 31091453]; NAMPT (BioGRID) [PMID 31091453]; NAMPTP1 (BioGRID) [PMID 31091453]; NAP1L1 (BioGRID) [PMID 31091453]; NAPG (BioGRID) [PMID 31091453]; NARS1 (BioGRID) [PMID 31091453]; NASP (BioGRID) [PMID 31091453]; NAT10 (BioGRID) [PMID 31091453]; NAT14 (BioGRID) [PMID 31091453]; NBAS (BioGRID) [PMID 31091453]; NBN (BioGRID) [PMID 31091453]; NCAPD2 (BioGRID) [PMID 31091453]; NCAPD3 (BioGRID) [PMID 31091453]; NCAPG (BioGRID) [PMID 31091453]; NCAPG2 (BioGRID) [PMID 31091453]; NCAPH (BioGRID) [PMID 31091453]; NCAPH2 (BioGRID) [PMID 31091453]; NCBP1 (BioGRID) [PMID 31091453].
PLEKHA4 interacts with NCBP2 (BioGRID) [PMID 31091453]; NCKAP1 (BioGRID) [PMID 31091453]; NCL (BioGRID) [PMID 31091453]; NCLN (BioGRID) [PMID 31091453]; NCOA5 (BioGRID) [PMID 31091453]; NCOR1 (BioGRID) [PMID 31091453]; NDC1 (BioGRID) [PMID 31091453]; NDC80 (BioGRID) [PMID 31091453]; NDUFA10 (BioGRID) [PMID 31091453]; NDUFA12 (BioGRID) [PMID 31091453]; NDUFA2 (BioGRID) [PMID 31091453]; NDUFA4 (BioGRID) [PMID 31091453]; NDUFA7 (BioGRID) [PMID 31091453]; NDUFA8 (BioGRID) [PMID 31091453]; NDUFA9 (BioGRID) [PMID 31091453]; NDUFAB1 (BioGRID) [PMID 31091453]; NDUFAF4 (BioGRID) [PMID 31091453]; NDUFB10 (BioGRID) [PMID 31091453]; NDUFB11 (BioGRID) [PMID 31091453]; NDUFB3 (BioGRID) [PMID 31091453]; NDUFB4 (BioGRID) [PMID 31091453]; NDUFB6 (BioGRID) [PMID 31091453]; NDUFB8 (BioGRID) [PMID 31091453]; NDUFS1 (BioGRID) [PMID 31091453]; NDUFS2 (BioGRID) [PMID 31091453].
PLEKHA4 interacts with NDUFS3 (BioGRID) [PMID 31091453]; NDUFS4 (BioGRID) [PMID 31091453]; NDUFS5 (BioGRID) [PMID 31091453]; NDUFS6 (BioGRID) [PMID 31091453]; NDUFS7 (BioGRID) [PMID 31091453]; NDUFS8 (BioGRID) [PMID 31091453]; NDUFV1 (BioGRID) [PMID 31091453]; NDUFV2 (BioGRID) [PMID 31091453]; NDUFV3 (BioGRID) [PMID 31091453]; NECAP2 (BioGRID) [PMID 31091453]; NEDD1 (BioGRID) [PMID 31091453]; NEDD4L (BioGRID) [PMID 31091453]; NEK4 (BioGRID) [PMID 31091453]; NEK7 (BioGRID) [PMID 31091453]; NEK9 (BioGRID) [PMID 31091453]; NELFE (BioGRID) [PMID 31091453]; NEMF (BioGRID) [PMID 31091453]; NEPRO (BioGRID) [PMID 31091453]; NEURL4 (BioGRID) [PMID 31091453]; NFS1 (BioGRID) [PMID 31091453]; NFXL1 (BioGRID) [PMID 31091453]; NGDN (BioGRID) [PMID 31091453]; NGLY1 (BioGRID) [PMID 31091453]; NHERF2 (BioGRID) [PMID 31091453]; NIFK (BioGRID) [PMID 31091453].
PLEKHA4 interacts with NIPBL (BioGRID) [PMID 31091453]; NIPSNAP1 (BioGRID) [PMID 31091453]; NIPSNAP2 (BioGRID) [PMID 31091453]; NISCH (BioGRID) [PMID 31091453]; NIT1 (BioGRID) [PMID 31091453]; NKAPL (BioGRID) [PMID 31091453]; NKIRAS2 (BioGRID) [PMID 31091453]; NKRF (BioGRID) [PMID 31091453]; NLE1 (BioGRID) [PMID 31091453]; NMD3 (BioGRID) [PMID 31091453]; NME3 (BioGRID) [PMID 31091453]; NME7 (BioGRID) [PMID 31091453]; NNT (BioGRID) [PMID 31091453]; NOA1 (BioGRID) [PMID 31091453]; NOB1 (BioGRID) [PMID 31091453]; NOC2L (BioGRID) [PMID 31091453]; NOC4L (BioGRID) [PMID 31091453]; NOL10 (BioGRID) [PMID 31091453]; NOL11 (BioGRID) [PMID 31091453]; NOL6 (BioGRID) [PMID 31091453]; NOL8 (BioGRID) [PMID 31091453]; NOL9 (BioGRID) [PMID 31091453]; NOLC1 (BioGRID) [PMID 31091453]; NOMO2 (BioGRID) [PMID 31091453]; NONO (BioGRID) [PMID 31091453].
PLEKHA4 interacts with NOP14 (BioGRID) [PMID 31091453]; NOP2 (BioGRID) [PMID 31091453]; NOP53 (BioGRID) [PMID 31091453]; NOP58 (BioGRID) [PMID 31091453]; NOP9 (BioGRID) [PMID 31091453]; NOSIP (BioGRID) [PMID 31091453]; NPC1 (BioGRID) [PMID 31091453]; NPEPPS (BioGRID) [PMID 31091453]; NPHP3 (BioGRID) [PMID 31091453]; NPLOC4 (BioGRID) [PMID 31091453]; NPM1 (BioGRID) [PMID 31091453]; NPM3 (BioGRID) [PMID 31091453]; NR2F1 (BioGRID) [PMID 31091453]; NR3C1 (BioGRID) [PMID 31091453]; NRDE2 (BioGRID) [PMID 31091453]; NSA2 (BioGRID) [PMID 31091453]; NSDHL (BioGRID) [PMID 31091453]; NSF (BioGRID) [PMID 31091453]; NSRP1 (BioGRID) [PMID 31091453]; NSUN2 (BioGRID) [PMID 31091453]; NSUN5 (BioGRID) [PMID 31091453]; NSUN6 (BioGRID) [PMID 31091453]; NT5DC2 (BioGRID) [PMID 31091453]; NTHL1 (BioGRID) [PMID 31091453]; NTPCR (BioGRID) [PMID 31091453].
PLEKHA4 interacts with NUB1 (BioGRID) [PMID 31091453]; NUBP1 (BioGRID) [PMID 31091453]; NUBP2 (BioGRID) [PMID 31091453]; NUDC (BioGRID) [PMID 31091453]; NUDT11 (BioGRID) [PMID 31091453]; NUDT15 (BioGRID) [PMID 31091453]; NUDT16L2P (BioGRID) [PMID 31091453]; NUDT21 (BioGRID) [PMID 31091453]; NUF2 (BioGRID) [PMID 31091453]; NUFIP2 (BioGRID) [PMID 31091453]; NUMA1 (BioGRID) [PMID 31091453]; NUMB (BioGRID) [PMID 31091453]; NUP107 (BioGRID) [PMID 31091453]; NUP133 (BioGRID) [PMID 31091453]; NUP153 (BioGRID) [PMID 31091453]; NUP155 (BioGRID) [PMID 31091453]; NUP160 (BioGRID) [PMID 31091453]; NUP188 (BioGRID) [PMID 31091453]; NUP205 (BioGRID) [PMID 31091453]; NUP210 (BioGRID) [PMID 31091453]; NUP214 (BioGRID) [PMID 31091453]; NUP35 (BioGRID) [PMID 31091453]; NUP37 (BioGRID) [PMID 31091453]; NUP50 (BioGRID) [PMID 31091453]; NUP54 (BioGRID) [PMID 31091453].
PLEKHA4 interacts with NUP62 (BioGRID) [PMID 31091453]; NUP85 (BioGRID) [PMID 31091453]; NUP88 (BioGRID) [PMID 31091453]; NUP93 (BioGRID) [PMID 31091453]; NUP98 (BioGRID) [PMID 31091453]; NVL (BioGRID) [PMID 31091453]; NXF1 (BioGRID) [PMID 31091453]; NXN (BioGRID) [PMID 31091453]; OAT (BioGRID) [PMID 31091453]; OBSL1 (BioGRID) [PMID 31091453]; OCIAD2 (BioGRID) [PMID 31091453]; OCLN (BioGRID) [PMID 31091453]; OGFR (BioGRID) [PMID 31091453]; OGT (BioGRID) [PMID 31091453]; OPA1 (BioGRID) [PMID 31091453]; ORC2 (BioGRID) [PMID 31091453]; ORC3 (BioGRID) [PMID 31091453]; ORC4 (BioGRID) [PMID 31091453]; ORC5 (BioGRID) [PMID 31091453]; OSBP (BioGRID) [PMID 31091453]; OSBPL3 (BioGRID) [PMID 31091453]; OSBPL8 (BioGRID) [PMID 31091453]; OSGEP (BioGRID) [PMID 31091453]; OTUD4 (BioGRID) [PMID 31091453]; OTULIN (BioGRID) [PMID 31091453].
PLEKHA4 interacts with OXA1L (BioGRID) [PMID 31091453]; OXCT1 (BioGRID) [PMID 31091453]; OXNAD1 (BioGRID) [PMID 31091453]; OXSR1 (BioGRID) [PMID 31091453]; P3H1 (BioGRID) [PMID 31091453]; P4HA1 (BioGRID) [PMID 31091453]; P4HB (BioGRID) [PMID 31091453]; PABPC1 (BioGRID) [PMID 31091453]; PABPC1L (BioGRID) [PMID 31091453]; PABPC3 (BioGRID) [PMID 31091453]; PABPC4 (BioGRID) [PMID 31091453]; PABPN1 (BioGRID) [PMID 31091453]; PAF1 (BioGRID) [PMID 31091453]; PAFAH1B1 (BioGRID) [PMID 31091453]; PAICS (BioGRID) [PMID 31091453]; PAK1 (BioGRID) [PMID 31091453]; PAK4 (BioGRID) [PMID 31091453]; PALLD (BioGRID) [PMID 31091453]; PANK4 (BioGRID) [PMID 31091453]; PAPOLA (BioGRID) [PMID 31091453]; PAPOLG (BioGRID) [PMID 31091453]; PARD3 (BioGRID) [PMID 31091453]; PARK7 (BioGRID) [PMID 31091453]; PARL (BioGRID) [PMID 31091453]; PARP1 (BioGRID) [PMID 31091453].
PLEKHA4 interacts with PARP14 (BioGRID) [PMID 31091453]; PARS2 (BioGRID) [PMID 31091453]; PARVA (BioGRID) [PMID 31091453]; PATL1 (BioGRID) [PMID 31091453]; PAWR (BioGRID) [PMID 31091453]; PAXIP1 (BioGRID) [PMID 31091453]; PBDC1 (BioGRID) [PMID 31091453]; PBRM1 (BioGRID) [PMID 31091453]; PC (BioGRID) [PMID 31091453]; PCBP1 (BioGRID) [PMID 31091453]; PCBP2 (BioGRID) [PMID 31091453]; PCGF3 (BioGRID) [PMID 31091453]; PCID2 (BioGRID) [PMID 31091453]; PCMT1 (BioGRID) [PMID 31091453]; PCYT1A (BioGRID) [PMID 31091453]; PDAP1 (BioGRID) [PMID 31091453]; PDCD11 (BioGRID) [PMID 31091453]; PDCD2L (BioGRID) [PMID 31091453]; PDCD6IP (BioGRID) [PMID 31091453]; PDE3B (BioGRID) [PMID 31091453]; PDHA1 (BioGRID) [PMID 31091453]; PDHB (BioGRID) [PMID 31091453]; PDHX (BioGRID) [PMID 31091453]; PDIA3 (BioGRID) [PMID 31091453]; PDIA6 (BioGRID) [PMID 31091453].
PLEKHA4 interacts with PDK3 (BioGRID) [PMID 31091453]; PDLIM1 (BioGRID) [PMID 31091453]; PDLIM5 (BioGRID) [PMID 31091453]; PDLIM7 (BioGRID) [PMID 31091453]; PDPK1 (BioGRID) [PMID 31091453]; PDS5A (BioGRID) [PMID 31091453]; PDS5B (BioGRID) [PMID 31091453]; PDXDC1 (BioGRID) [PMID 31091453]; PDXDC2P (BioGRID) [PMID 31091453]; PDXP (BioGRID) [PMID 31091453]; PDZD11 (BioGRID) [PMID 31091453]; PEF1 (BioGRID) [PMID 31091453]; PEG10 (BioGRID) [PMID 31091453]; PELO (BioGRID) [PMID 31091453]; PELP1 (BioGRID) [PMID 31091453]; PEPD (BioGRID) [PMID 31091453]; PES1 (BioGRID) [PMID 31091453]; PEX1 (BioGRID) [PMID 31091453]; PEX11B (BioGRID) [PMID 31091453]; PEX13 (BioGRID) [PMID 31091453]; PEX16 (BioGRID) [PMID 31091453]; PFAS (BioGRID) [PMID 31091453]; PFDN2 (BioGRID) [PMID 31091453]; PFKL (BioGRID) [PMID 31091453]; PFKM (BioGRID) [PMID 31091453].
PLEKHA4 interacts with PFKP (BioGRID) [PMID 31091453]; PFN1 (BioGRID) [PMID 31091453]; PFN2 (BioGRID) [PMID 31091453]; PGAM1 (BioGRID) [PMID 31091453]; PGAM5 (BioGRID) [PMID 31091453]; PGD (BioGRID) [PMID 31091453]; PGK1 (BioGRID) [PMID 31091453]; PGLS (BioGRID) [PMID 31091453]; PGM2 (BioGRID) [PMID 31091453]; PGM2L1 (BioGRID) [PMID 31091453]; PGM3 (BioGRID) [PMID 31091453]; PGP (BioGRID) [PMID 31091453]; PGRMC1 (BioGRID) [PMID 31091453]; PHB1 (BioGRID) [PMID 31091453]; PHB2 (BioGRID) [PMID 31091453]; PHC2 (BioGRID) [PMID 31091453]; PHF3 (BioGRID) [PMID 31091453]; PHF5A (BioGRID) [PMID 31091453]; PHF6 (BioGRID) [PMID 31091453]; PHF8 (BioGRID) [PMID 31091453]; PHGDH (BioGRID) [PMID 31091453]; PHIP (BioGRID) [PMID 31091453]; PHKA1 (BioGRID) [PMID 31091453]; PHKA2 (BioGRID) [PMID 31091453]; PHKB (BioGRID) [PMID 31091453].
PLEKHA4 interacts with PHKG2 (BioGRID) [PMID 31091453]; PI4KA (BioGRID) [PMID 31091453]; PIAS2 (BioGRID) [PMID 31091453]; PICALM (BioGRID) [PMID 31091453]; PIGG (BioGRID) [PMID 31091453]; PIGK (BioGRID) [PMID 31091453]; PIGS (BioGRID) [PMID 31091453]; PIGT (BioGRID) [PMID 31091453]; PIK3C2A (BioGRID) [PMID 31091453]; PIK3C3 (BioGRID) [PMID 31091453]; PIK3R1 (BioGRID) [PMID 31091453]; PIK3R4 (BioGRID) [PMID 31091453]; PIPSL (BioGRID) [PMID 31091453]; PITHD1 (BioGRID) [PMID 31091453]; PITPNB (BioGRID) [PMID 31091453]; PITX1 (BioGRID) [PMID 31091453]; PKHD1 (BioGRID) [PMID 31091453]; PKM (BioGRID) [PMID 31091453]; PKN1 (BioGRID) [PMID 31091453]; PKN2 (BioGRID) [PMID 31091453]; PKN3 (BioGRID) [PMID 31091453]; PKP2 (BioGRID) [PMID 31091453]; PKP4 (BioGRID) [PMID 31091453]; PLCG2 (BioGRID) [PMID 31091453]; PLCH1 (BioGRID) [PMID 31091453].
PLEKHA4 interacts with PLEC (BioGRID) [PMID 31091453]; PLEKHA1 (BioGRID) [PMID 31091453]; PLEKHA5 (BioGRID) [PMID 31091453]; PLEKHA6 (BioGRID) [PMID 31091453]; PLEKHA7 (BioGRID) [PMID 31091453]; PLK1 (BioGRID) [PMID 31091453]; PLOD1 (BioGRID) [PMID 31091453]; PLOD2 (BioGRID) [PMID 31091453]; PLPBP (BioGRID) [PMID 31091453]; PLRG1 (BioGRID) [PMID 31091453]; PLS1 (BioGRID) [PMID 31091453]; PLS3 (BioGRID) [PMID 31091453]; PLXNB2 (BioGRID) [PMID 31091453]; PM20D2 (BioGRID) [PMID 31091453]; PML (BioGRID) [PMID 31091453]; PMM2 (BioGRID) [PMID 31091453]; PMPCA (BioGRID) [PMID 31091453]; PMS2 (BioGRID) [PMID 31091453]; PNKD (BioGRID) [PMID 31091453]; PNN (BioGRID) [PMID 31091453]; PNO1 (BioGRID) [PMID 31091453]; PNPT1 (BioGRID) [PMID 31091453]; PODN (BioGRID) [PMID 31091453]; POGZ (BioGRID) [PMID 31091453]; POLA1 (BioGRID) [PMID 31091453].
PLEKHA4 interacts with POLA2 (BioGRID) [PMID 31091453]; POLD1 (BioGRID) [PMID 31091453]; POLD2 (BioGRID) [PMID 31091453]; POLD3 (BioGRID) [PMID 31091453]; POLDIP2 (BioGRID) [PMID 31091453]; POLDIP3 (BioGRID) [PMID 31091453]; POLE (BioGRID) [PMID 31091453]; POLE2 (BioGRID) [PMID 31091453]; POLR1A (BioGRID) [PMID 31091453]; POLR1C (BioGRID) [PMID 31091453]; POLR1G (BioGRID) [PMID 31091453]; POLR2A (BioGRID) [PMID 31091453]; POLR2B (BioGRID) [PMID 31091453]; POLR2C (BioGRID) [PMID 31091453]; POLR2E (BioGRID) [PMID 31091453]; POLR2H (BioGRID) [PMID 31091453]; POLR2I (BioGRID) [PMID 31091453]; POLR2J (BioGRID) [PMID 31091453]; POLR3A (BioGRID) [PMID 31091453]; POLR3B (BioGRID) [PMID 31091453]; POLR3C (BioGRID) [PMID 31091453]; POLR3E (BioGRID) [PMID 31091453]; POLRMT (BioGRID) [PMID 31091453]; POM121C (BioGRID) [PMID 31091453]; POMT1 (BioGRID) [PMID 31091453].
PLEKHA4 interacts with POMT2 (BioGRID) [PMID 31091453]; PON2 (BioGRID) [PMID 31091453]; POP1 (BioGRID) [PMID 31091453]; POP7 (BioGRID) [PMID 31091453]; POTEF (BioGRID) [PMID 31091453]; PPA1 (BioGRID) [PMID 31091453]; PPAT (BioGRID) [PMID 31091453]; PPFIA1 (BioGRID) [PMID 31091453]; PPFIA4 (BioGRID) [PMID 31091453]; PPHLN1 (BioGRID) [PMID 31091453]; PPIA (BioGRID) [PMID 31091453]; PPIE (BioGRID) [PMID 31091453]; PPIF (BioGRID) [PMID 31091453]; PPIL2 (BioGRID) [PMID 31091453]; PPIL4 (BioGRID) [PMID 31091453]; PPL (BioGRID) [PMID 31091453]; PPM1F (BioGRID) [PMID 31091453]; PPM1G (BioGRID) [PMID 31091453]; PPP1CA (BioGRID) [PMID 31091453]; PPP1CB (BioGRID) [PMID 31091453]; PPP1CC (BioGRID) [PMID 31091453]; PPP1R10 (BioGRID) [PMID 31091453]; PPP1R12A (BioGRID) [PMID 31091453]; PPP1R13L (BioGRID) [PMID 31091453]; PPP2CA (BioGRID) [PMID 31091453].
PLEKHA4 interacts with PPP2CB (BioGRID) [PMID 31091453]; PPP2R1A (BioGRID) [PMID 31091453]; PPP2R2A (BioGRID) [PMID 31091453]; PPP2R2D (BioGRID) [PMID 31091453]; PPP2R5A (BioGRID) [PMID 31091453]; PPP2R5C (BioGRID) [PMID 31091453]; PPP2R5D (BioGRID) [PMID 31091453]; PPP3CA (BioGRID) [PMID 31091453]; PPP3CB (BioGRID) [PMID 31091453]; PPP4C (BioGRID) [PMID 31091453]; PPP4R1 (BioGRID) [PMID 31091453]; PPP4R3A (BioGRID) [PMID 31091453]; PPP4R3B (BioGRID) [PMID 31091453]; PPP5C (BioGRID) [PMID 31091453]; PPP6C (BioGRID) [PMID 31091453]; PPP6R1 (BioGRID) [PMID 31091453]; PRCC (BioGRID) [PMID 31091453]; PRDX1 (BioGRID) [PMID 31091453]; PRDX2 (BioGRID) [PMID 31091453]; PRDX3 (BioGRID) [PMID 31091453]; PRDX4 (BioGRID) [PMID 31091453]; PRDX6 (BioGRID) [PMID 31091453]; PREB (BioGRID) [PMID 31091453]; PRIM1 (BioGRID) [PMID 31091453]; PRIM2 (BioGRID) [PMID 31091453].
PLEKHA4 interacts with PRKAA1 (BioGRID) [PMID 21988832, 31091453]; PRKAB1 (BioGRID) [PMID 31091453]; PRKACA (BioGRID) [PMID 31091453]; PRKACB (BioGRID) [PMID 31091453]; PRKAG1 (BioGRID) [PMID 31091453]; PRKCA (BioGRID) [PMID 31091453]; PRKCB (BioGRID) [PMID 31091453]; PRKCD (BioGRID) [PMID 31091453]; PRKCH (BioGRID) [PMID 31091453]; PRKCI (BioGRID) [PMID 31091453]; PRKCQ (BioGRID) [PMID 31091453]; PRKCZ (BioGRID) [PMID 31091453]; PRKD1 (BioGRID) [PMID 31091453]; PRKD2 (BioGRID) [PMID 31091453]; PRKD3 (BioGRID) [PMID 31091453]; PRKDC (BioGRID) [PMID 31091453]; PRKRA (BioGRID) [PMID 31091453]; PRMT1 (BioGRID) [PMID 31091453]; PRMT3 (BioGRID) [PMID 31091453]; PRMT5 (BioGRID) [PMID 31091453]; PRMT8 (BioGRID) [PMID 31091453]; PRORP (BioGRID) [PMID 31091453]; PRP4K (BioGRID) [PMID 31091453]; PRPF19 (BioGRID) [PMID 31091453]; PRPF3 (BioGRID) [PMID 31091453].
PLEKHA4 interacts with PRPF31 (BioGRID) [PMID 31091453]; PRPF4 (BioGRID) [PMID 31091453]; PRPF40A (BioGRID) [PMID 31091453]; PRPF6 (BioGRID) [PMID 31091453]; PRPF8 (BioGRID) [PMID 31091453]; PRPS1 (BioGRID) [PMID 31091453]; PRPS1L1 (BioGRID) [PMID 31091453]; PRPS2 (BioGRID) [PMID 31091453]; PRPSAP1 (BioGRID) [PMID 31091453]; PRPSAP2 (BioGRID) [PMID 31091453]; PRRC2A (BioGRID) [PMID 31091453]; PRRC2B (BioGRID) [PMID 31091453]; PRRC2C (BioGRID) [PMID 31091453]; PSEN1 (BioGRID) [PMID 31091453]; PSIP1 (BioGRID) [PMID 31091453]; PSMA1 (BioGRID) [PMID 31091453]; PSMA2 (BioGRID) [PMID 31091453]; PSMA3 (BioGRID) [PMID 31091453]; PSMA4 (BioGRID) [PMID 31091453]; PSMA5 (BioGRID) [PMID 31091453]; PSMA6 (BioGRID) [PMID 31091453]; PSMA7 (BioGRID) [PMID 31091453]; PSMA8 (BioGRID) [PMID 31091453]; PSMB1 (BioGRID) [PMID 31091453]; PSMB3 (BioGRID) [PMID 31091453].
PLEKHA4 interacts with PSMB5 (BioGRID) [PMID 31091453]; PSMB6 (BioGRID) [PMID 31091453]; PSMC1 (BioGRID) [PMID 31091453]; PSMC2 (BioGRID) [PMID 31091453]; PSMC3 (BioGRID) [PMID 31091453]; PSMC4 (BioGRID) [PMID 31091453]; PSMC5 (BioGRID) [PMID 31091453]; PSMC6 (BioGRID) [PMID 31091453]; PSMD1 (BioGRID) [PMID 31091453]; PSMD10 (BioGRID) [PMID 31091453]; PSMD11 (BioGRID) [PMID 31091453]; PSMD12 (BioGRID) [PMID 31091453]; PSMD13 (BioGRID) [PMID 31091453]; PSMD14 (BioGRID) [PMID 31091453]; PSMD2 (BioGRID) [PMID 31091453]; PSMD3 (BioGRID) [PMID 31091453]; PSMD4 (BioGRID) [PMID 31091453]; PSMD6 (BioGRID) [PMID 31091453]; PSMD7 (BioGRID) [PMID 31091453]; PSMD8 (BioGRID) [PMID 31091453]; PSMD9 (BioGRID) [PMID 31091453]; PSME1 (BioGRID) [PMID 31091453]; PSME3 (BioGRID) [PMID 31091453]; PSMF1 (BioGRID) [PMID 31091453]; PSPC1 (BioGRID) [PMID 31091453].
PLEKHA4 interacts with PTBP1 (BioGRID) [PMID 31091453]; PTBP3 (BioGRID) [PMID 31091453]; PTCD3 (BioGRID) [PMID 31091453]; PTER (BioGRID) [PMID 31091453]; PTGES3 (BioGRID) [PMID 31091453]; PTGES3L-AARSD1 (BioGRID) [PMID 31091453]; PTGR3 (BioGRID) [PMID 31091453]; PTK2 (BioGRID) [PMID 31091453]; PTK7 (BioGRID) [PMID 31091453]; PTP4A2 (BioGRID) [PMID 31091453]; PTPMT1 (BioGRID) [PMID 31091453]; PTPN1 (BioGRID) [PMID 31091453]; PTPN11 (IntAct/BioGRID) [PMID 27229929, 31091453]; PTPN13 (BioGRID) [PMID 31091453]; PTPN14 (BioGRID) [PMID 31091453]; PTPN2 (BioGRID) [PMID 31091453]; PTPN23 (BioGRID) [PMID 31091453]; PTPN9 (BioGRID) [PMID 31091453]; PTPRO (BioGRID) [PMID 31091453]; PUF60 (BioGRID) [PMID 31091453]; PUM1 (BioGRID) [PMID 31091453]; PUM2 (BioGRID) [PMID 31091453]; PURA (BioGRID) [PMID 31091453]; PURB (BioGRID) [PMID 31091453]; PUS1 (BioGRID) [PMID 31091453].
PLEKHA4 interacts with PWP2 (BioGRID) [PMID 31091453]; PYCR2 (BioGRID) [PMID 31091453]; PYCR3 (BioGRID) [PMID 31091453]; PYGB (BioGRID) [PMID 31091453]; PYGL (BioGRID) [PMID 31091453]; PYGM (BioGRID) [PMID 31091453]; QARS1 (BioGRID) [PMID 31091453]; QTRT2 (BioGRID) [PMID 31091453]; RAB11A (BioGRID) [PMID 31091453]; RAB13 (BioGRID) [PMID 31091453]; RAB18 (BioGRID) [PMID 31091453]; RAB1A (BioGRID) [PMID 31091453]; RAB1B (IntAct/BioGRID) [PMID 29433439, 31091453]; RAB21 (BioGRID) [PMID 31091453]; RAB24 (BioGRID) [PMID 31091453]; RAB28 (BioGRID) [PMID 31091453]; RAB2A (BioGRID) [PMID 31091453]; RAB31 (BioGRID) [PMID 31091453]; RAB32 (BioGRID) [PMID 31091453]; RAB34 (BioGRID) [PMID 31091453]; RAB39A (BioGRID) [PMID 31091453]; RAB3B (BioGRID) [PMID 31091453]; RAB3GAP2 (BioGRID) [PMID 31091453]; RAB5A (BioGRID) [PMID 31091453]; RAB5B (BioGRID) [PMID 31091453].
PLEKHA4 interacts with RAB5C (BioGRID) [PMID 31091453]; RAB6A (BioGRID) [PMID 31091453]; RAB6B (BioGRID) [PMID 31091453]; RAB9A (BioGRID) [PMID 31091453]; RABGAP1 (BioGRID) [PMID 31091453]; RABL2A (BioGRID) [PMID 31091453]; RABL3 (BioGRID) [PMID 31091453]; RAC1 (BioGRID) [PMID 31091453]; RAC3 (BioGRID) [PMID 31091453]; RACGAP1 (BioGRID) [PMID 31091453]; RACK1 (BioGRID) [PMID 31091453]; RAD18 (BioGRID) [PMID 31091453]; RAD21 (BioGRID) [PMID 31091453]; RAD50 (BioGRID) [PMID 31091453]; RAD51C (BioGRID) [PMID 31091453]; RAE1 (BioGRID) [PMID 31091453]; RAF1 (BioGRID) [PMID 31091453]; RAI14 (BioGRID) [PMID 31091453]; RALGAPB (BioGRID) [PMID 31091453]; RALY (BioGRID) [PMID 31091453]; RALYL (BioGRID) [PMID 31091453]; RAMAC (BioGRID) [PMID 31091453]; RANBP1 (BioGRID) [PMID 31091453]; RANBP10 (BioGRID) [PMID 31091453]; RANBP2 (BioGRID) [PMID 31091453].
PLEKHA4 interacts with RANBP3 (BioGRID) [PMID 31091453]; RANBP6 (BioGRID) [PMID 31091453]; RANBP9 (BioGRID) [PMID 31091453]; RANGAP1 (BioGRID) [PMID 31091453]; RAP2C (BioGRID) [PMID 31091453]; RAPGEF6 (BioGRID) [PMID 31091453]; RARA (BioGRID) [PMID 31091453]; RARS1 (BioGRID) [PMID 31091453]; RB1 (BioGRID) [PMID 31091453]; RBBP4 (BioGRID) [PMID 31091453]; RBBP5 (BioGRID) [PMID 31091453]; RBBP7 (BioGRID) [PMID 31091453]; RBFOX2 (BioGRID) [PMID 31091453]; RBFOX3 (BioGRID) [PMID 31091453]; RBM10 (BioGRID) [PMID 31091453]; RBM12B (BioGRID) [PMID 31091453]; RBM14 (BioGRID) [PMID 31091453]; RBM15 (BioGRID) [PMID 31091453]; RBM17 (BioGRID) [PMID 31091453]; RBM19 (BioGRID) [PMID 31091453]; RBM22 (BioGRID) [PMID 31091453]; RBM25 (BioGRID) [PMID 31091453]; RBM27 (BioGRID) [PMID 31091453]; RBM28 (BioGRID) [PMID 31091453]; RBM33 (BioGRID) [PMID 31091453].
PLEKHA4 interacts with RBM34 (BioGRID) [PMID 31091453]; RBM39 (BioGRID) [PMID 31091453]; RBM42 (BioGRID) [PMID 31091453]; RBM45 (BioGRID) [PMID 31091453]; RBM4B (BioGRID) [PMID 31091453]; RBM6 (BioGRID) [PMID 31091453]; RBM7 (BioGRID) [PMID 31091453]; RBMX (BioGRID) [PMID 31091453]; RBMXL1 (BioGRID) [PMID 31091453]; RCC1 (BioGRID) [PMID 31091453]; RCC1L (BioGRID) [PMID 31091453]; RCC2 (BioGRID) [PMID 31091453]; RCL1 (BioGRID) [PMID 31091453]; RDH11 (BioGRID) [PMID 31091453]; RDH13 (BioGRID) [PMID 31091453]; RECQL (BioGRID) [PMID 31091453]; RECQL5 (BioGRID) [PMID 31091453]; RELCH (BioGRID) [PMID 31091453]; REPIN1 (BioGRID) [PMID 31091453]; RER1 (BioGRID) [PMID 31091453]; RETREG3 (BioGRID) [PMID 31091453]; RETSAT (BioGRID) [PMID 31091453]; RFC1 (BioGRID) [PMID 31091453]; RFC2 (BioGRID) [PMID 31091453]; RFC3 (BioGRID) [PMID 31091453].
PLEKHA4 interacts with RFC4 (BioGRID) [PMID 31091453]; RFC5 (BioGRID) [PMID 31091453]; RFT1 (BioGRID) [PMID 31091453]; RFTN1 (BioGRID) [PMID 31091453]; RGPD3 (BioGRID) [PMID 31091453]; RHEB (BioGRID) [PMID 31091453]; RHOA (BioGRID) [PMID 31091453]; RHOG (BioGRID) [PMID 31091453]; RHOT1 (BioGRID) [PMID 31091453]; RHOT2 (BioGRID) [PMID 31091453]; RIC8A (BioGRID) [PMID 31091453]; RIC8B (BioGRID) [PMID 31091453]; RICTOR (BioGRID) [PMID 31091453]; RIF1 (IntAct/BioGRID) [PMID 16169070, 31091453]; RIGI (BioGRID) [PMID 31091453]; RING1 (BioGRID) [PMID 31091453]; RINT1 (BioGRID) [PMID 31091453]; RIOK1 (BioGRID) [PMID 31091453]; RIOK2 (BioGRID) [PMID 31091453]; RIOX1 (BioGRID) [PMID 31091453]; RLF (BioGRID) [PMID 31091453]; RLIG1 (BioGRID) [PMID 31091453]; RMC1 (BioGRID) [PMID 31091453]; RMI2 (BioGRID) [PMID 31091453]; RMND1 (BioGRID) [PMID 31091453].
PLEKHA4 interacts with RMND5A (BioGRID) [PMID 31091453]; RNF113A (BioGRID) [PMID 31091453]; RNF114 (BioGRID) [PMID 31091453]; RNF126 (BioGRID) [PMID 31091453]; RNF2 (BioGRID) [PMID 31091453]; RNF20 (BioGRID) [PMID 31091453]; RNF40 (BioGRID) [PMID 31091453]; RNF41 (BioGRID) [PMID 31091453]; RNF7 (BioGRID) [PMID 31091453]; RNGTT (BioGRID) [PMID 31091453]; RNMT (BioGRID) [PMID 31091453]; RNPEP (BioGRID) [PMID 31091453]; RNPS1 (BioGRID) [PMID 31091453]; RO60 (BioGRID) [PMID 31091453]; ROCK1 (BioGRID) [PMID 31091453]; ROCK2 (BioGRID) [PMID 31091453]; ROGDI (BioGRID) [PMID 31091453]; RPA1 (BioGRID) [PMID 31091453]; RPA2 (BioGRID) [PMID 31091453]; RPAP1 (BioGRID) [PMID 31091453]; RPL10A (BioGRID) [PMID 31091453]; RPL10L (BioGRID) [PMID 31091453]; RPL11 (BioGRID) [PMID 31091453]; RPL12 (BioGRID) [PMID 31091453]; RPL13 (BioGRID) [PMID 31091453].
PLEKHA4 interacts with RPL14 (BioGRID) [PMID 31091453]; RPL15 (BioGRID) [PMID 31091453]; RPL17 (BioGRID) [PMID 31091453]; RPL18 (BioGRID) [PMID 31091453]; RPL18A (BioGRID) [PMID 31091453]; RPL19 (BioGRID) [PMID 31091453]; RPL22 (BioGRID) [PMID 31091453]; RPL23 (BioGRID) [PMID 31091453]; RPL23AP53 (BioGRID) [PMID 31091453]; RPL24 (BioGRID) [PMID 31091453]; RPL26 (BioGRID) [PMID 31091453]; RPL27 (BioGRID) [PMID 31091453]; RPL27A (BioGRID) [PMID 31091453]; RPL28 (BioGRID) [PMID 31091453]; RPL30 (BioGRID) [PMID 31091453]; RPL31 (BioGRID) [PMID 31091453]; RPL32 (BioGRID) [PMID 31091453]; RPL34 (BioGRID) [PMID 31091453]; RPL35 (BioGRID) [PMID 31091453]; RPL35A (BioGRID) [PMID 31091453]; RPL36 (BioGRID) [PMID 31091453]; RPL36AL (BioGRID) [PMID 31091453]; RPL37 (BioGRID) [PMID 31091453]; RPL37A (BioGRID) [PMID 31091453]; RPL38 (BioGRID) [PMID 31091453].
PLEKHA4 interacts with RPL39 (BioGRID) [PMID 31091453]; RPL3L (BioGRID) [PMID 31091453]; RPL4 (BioGRID) [PMID 31091453]; RPL6 (BioGRID) [PMID 31091453]; RPL7L1 (BioGRID) [PMID 31091453]; RPL8 (BioGRID) [PMID 31091453]; RPL9 (BioGRID) [PMID 31091453]; RPL9P7 (BioGRID) [PMID 31091453]; RPL9P8 (BioGRID) [PMID 31091453]; RPLP0 (BioGRID) [PMID 31091453]; RPLP2 (BioGRID) [PMID 31091453]; RPN1 (BioGRID) [PMID 31091453]; RPN2 (BioGRID) [PMID 31091453]; RPP25L (BioGRID) [PMID 31091453]; RPP30 (BioGRID) [PMID 31091453]; RPP40 (BioGRID) [PMID 31091453]; RPRD1A (BioGRID) [PMID 31091453]; RPRD1B (BioGRID) [PMID 31091453]; RPRD2 (BioGRID) [PMID 31091453]; RPS10 (BioGRID) [PMID 31091453]; RPS10P5 (BioGRID) [PMID 31091453]; RPS11 (BioGRID) [PMID 31091453]; RPS12 (BioGRID) [PMID 31091453]; RPS13 (BioGRID) [PMID 31091453]; RPS15 (BioGRID) [PMID 31091453].
PLEKHA4 interacts with RPS15A (BioGRID) [PMID 31091453]; RPS16 (BioGRID) [PMID 31091453]; RPS17 (BioGRID) [PMID 31091453]; RPS18 (BioGRID) [PMID 31091453]; RPS19 (BioGRID) [PMID 31091453]; RPS19BP1 (BioGRID) [PMID 31091453]; RPS2 (BioGRID) [PMID 31091453]; RPS23 (BioGRID) [PMID 31091453]; RPS24 (BioGRID) [PMID 31091453]; RPS25 (BioGRID) [PMID 31091453]; RPS26 (BioGRID) [PMID 31091453]; RPS27 (BioGRID) [PMID 31091453]; RPS27A (BioGRID) [PMID 31091453]; RPS27L (BioGRID) [PMID 31091453]; RPS29 (BioGRID) [PMID 31091453]; RPS3 (BioGRID) [PMID 31091453]; RPS4X (BioGRID) [PMID 31091453]; RPS4XP21 (BioGRID) [PMID 31091453]; RPS4Y1 (BioGRID) [PMID 31091453]; RPS5 (BioGRID) [PMID 31091453]; RPS6 (BioGRID) [PMID 31091453]; RPS6KA1 (BioGRID) [PMID 31091453]; RPS6KA3 (BioGRID) [PMID 31091453]; RPS6KA4 (BioGRID) [PMID 31091453]; RPS6KA5 (BioGRID) [PMID 31091453].
PLEKHA4 interacts with RPS7 (BioGRID) [PMID 31091453]; RPS9 (BioGRID) [PMID 31091453]; RPSA2 (BioGRID) [PMID 31091453]; RPSAP19 (BioGRID) [PMID 31091453]; RPTOR (BioGRID) [PMID 31091453]; RPUSD3 (BioGRID) [PMID 31091453]; RRAGA (BioGRID) [PMID 31091453]; RRAGC (BioGRID) [PMID 31091453]; RRAS2 (BioGRID) [PMID 31091453]; RRBP1 (BioGRID) [PMID 31091453]; RRM1 (BioGRID) [PMID 31091453]; RRM2 (BioGRID) [PMID 31091453]; RRP1 (BioGRID) [PMID 31091453]; RRP12 (BioGRID) [PMID 31091453]; RRP15 (BioGRID) [PMID 31091453]; RRP1B (BioGRID) [PMID 31091453]; RRP36 (BioGRID) [PMID 31091453]; RRP7A (BioGRID) [PMID 31091453]; RRP8 (BioGRID) [PMID 31091453]; RSL1D1 (BioGRID) [PMID 31091453]; RSU1 (BioGRID) [PMID 31091453]; RTCA (BioGRID) [PMID 31091453]; RTCB (BioGRID) [PMID 31091453]; RTKN (BioGRID) [PMID 31091453]; RTN3 (BioGRID) [PMID 31091453].